# increased histiocytic sarcoma incidence

Organism: Mus musculus (genes given as human orthologs)
Source: Harmonizome dataset MPO Gene-Phenotype Associations
Set type: phenotype
Association: gene-phenotype associations from phenotyping studies of knockout mice
Measurement: association by various assays depending on phenotype

greater than the expected number of malignant tumors derived from histiocytes in a given population in a given time period (Mammalian Phenotype Ontology, MP_0009321)

Genes (20):
- CDKN2A (cyclin dependent kinase inhibitor 2A)
- CDKN1A (cyclin dependent kinase inhibitor 1A)
- SLC29A3 (solute carrier family 29 member 3)
- FASLG (Fas ligand)
- COP1 (COP1 E3 ubiquitin ligase)
- CREBBP (CREB binding lysine acetyltransferase)
- MET (MET proto-oncogene, receptor tyrosine kinase)
- DCLRE1A (DNA cross-link repair 1A)
- PRDX1 (peroxiredoxin 1)
- TP53 (tumor protein p53)
- E2F1 (E2F transcription factor 1)
- FLT3 (fms related receptor tyrosine kinase 3)
- PINX1 (PIN2 (TERF1) interacting telomerase inhibitor 1)
- TP63 (tumor protein p63)
- BECN1 (beclin 1)
- STAG1 (STAG1 cohesin complex component)
- ING2 (inhibitor of growth family member 2)
- FBXO4 (F-box protein 4)
- STK4 (serine/threonine kinase 4)
- POLE (DNA polymerase epsilon, catalytic subunit)

Link: http://www.informatics.jax.org/searches/Phat.cgi?id=MP:0009321
